# positive regulation of maintenance of meiotic sister chromatid cohesion, centromeric

Organism: Mus musculus
Source: Gene Ontology annotations
Aspect: biological process
Evidence codes: IMP mutant phenotype

Any process that activates or increases the frequency, rate or extent of maintenance of meiotic sister chromatid cohesion in the centromeric region.

Genes annotated directly (1):
- Sgo2a (shugoshin 2A): acts upstream of or within, IMP (positively regulates maintenance of meiotic sister chromatid cohesion, centromeric) PMID:18765791

Identifier: GO:2000711
Synonyms: positive regulation of maintenance of centromeric meiotic sister chromatin cohesion; positive regulation of maintenance of meiotic sister chromatin cohesion at centromere; positive regulation of maintenance of sister chromatin cohesion at centromere at meiosis I
Parent terms: is a positive regulation of maintenance of meiotic sister chromatid cohesion; is a regulation of maintenance of meiotic sister chromatid cohesion, centromeric
Regulates: positively regulates maintenance of meiotic sister chromatid cohesion, centromeric
